TG(18:2(9Z,12Z)/16:0/18:2(9Z,12Z))
Homo sapiens, Harmonizome dataset HMDB Metabolites of Enzymes

Link: http://www.hmdb.ca/metabolites/HMDB52426
Set type: metabolite
Association: protein-metabolite associations by manual literature curation
Measurement: association by literature curation

Genes (34):
APOA1, APOA4, APOA5, APOB, APOC3, APOE, CD36, CEL, CES1, CETP, CPT1A, CPT1B, CPT2, DGAT1, DGAT2, LIPA, LIPC, LIPE, LIPF, LIPG, LPL, MGLL, MOGAT1, MOGAT2, MOGAT3,
MTTP, P4HB, PLB1, PNLIP, PNLIPRP1, PNLIPRP2, PNPLA3, PNPLA4, SLC27A1
